SB-408124
Homo sapiens, Probes & Drugs

Targets (19):
- CYP1A2 (cytochrome P450 family 1 subfamily A member 2): biochemical pActivity 6.9
- CYP2C19 (cytochrome P450 family 2 subfamily C member 19): biochemical pActivity 4.8
- CYP2C9 (cytochrome P450 family 2 subfamily C member 9): biochemical pActivity 5.2
- CYP2D6 (cytochrome P450 family 2 subfamily D member 6 (gene/pseudogene)): biochemical pActivity 4.5
- CYP3A4 (cytochrome P450 family 3 subfamily A member 4): biochemical pActivity 5.2
- DRD1 (dopamine receptor D1): biochemical pActivity 5.75
- DRD2 (dopamine receptor D2): biochemical pActivity 5.01
- FFP: biochemical pActivity 4.5
- HCRTR1 (hypocretin receptor 1): antagonist; biochemical pActivity 7.5; cellular pActivity 7.6
- HCRTR2 (hypocretin receptor 2): antagonist; biochemical pActivity 5.7; cellular pActivity 6.1
- HTR2B (5-hydroxytryptamine receptor 2B): biochemical pActivity 6.14
- KDM4E (lysine demethylase 4E): biochemical pActivity 4.55
- KMT2A (lysine methyltransferase 2A): biochemical pActivity 4.9
- LEF: biochemical pActivity 4.8
- MAPK1 (mitogen-activated protein kinase 1): biochemical pActivity 4.8
- MAPT (microtubule associated protein tau): biochemical pActivity 5.28
- MEN1 (menin 1): biochemical pActivity 4.9
- RORC (RAR related orphan receptor C): biochemical pActivity 5.0
- SIGMAR1 (sigma receptor chaperone 1): biochemical pActivity 5.27
